Organism: Rattus norvegicus
Source: Gene Ontology annotations
Aspect: biological process
Evidence codes: IEA electronic annotation; ISO sequence orthology

Genes annotated directly (4):
- Exoc7 (exocyst complex component 7): involved in, ISO
- Exoc2 (exocyst complex component 2): involved in, ISO
- Cav1 (caveolin 1): involved in, ISO
- Fuca2 (alpha-L-fucosidase 2): involved in, IEA

Further genes annotated to more specific terms (1):
Itgav

GO term: regulation of entry of bacterium into host cell
Any process that modulates the frequency, rate or extent of entry of bacterium into host cell.
Identifier: GO:2000535
Synonyms: regulation of bacterial entry into host cell; regulation of invasion of bacteria into host cell
Parent terms: is a modulation by symbiont of entry into host
Regulates: regulates entry of bacterium into host cell
Child terms with annotated genes: negative regulation of entry of bacterium into host cell (1)
